Organism: Rattus norvegicus
Source: Gene Ontology annotations
Aspect: biological process
Evidence codes: IEA electronic annotation; ISO sequence orthology; ISS sequence or structural similarity

Genes annotated directly (3):
- Fgf10 (fibroblast growth factor 10): involved in, IEA; ISO
- Gpr157 (G protein-coupled receptor 157): involved in, ISS; IEA; ISO
- Stat3 (signal transducer and activator of transcription 3): involved in, ISS; ISO

Genes annotated directly: acts upstream of or within, ISO (4):
Afdn Ccdc85c Cdh2 Emx1

Further genes annotated to more specific terms (9):
- Lrp6 (LDL receptor related protein 6)
- Mettl3 (methyltransferase 3, N6-adenosine-methyltransferase complex catalytic subunit)
- Nfix (nuclear factor I X)
- Hes5 (hes family bHLH transcription factor 5)
- Hes1 (hes family bHLH transcription factor 1)
- Mettl14 (methyltransferase 14, N6-adenosine-methyltransferase non-catalytic subunit)
- Gli3 (GLI family zinc finger 3)
- Rhoa (ras homolog family member A)
- Lef1 (lymphoid enhancer binding factor 1)

GO term: radial glial cell differentiation
The process in which neuroepithelial cells of the neural tube give rise to radial glial cells, specialized bipotential progenitors cells of the brain. Differentiation includes the processes involved in commitment of a cell to a specific fate.
Identifier: GO:0060019
Parent terms: is a glial cell differentiation
Child terms with annotated genes: forebrain radial glial cell differentiation (9)
